Organism: Rattus norvegicus
Source: miEAA, GO Annotations indirect mature

microRNAs (3):
rno-miR-30a-5p rno-miR-292-5p rno-miR-30e-5p

microRNA set: negative regulation of neurotransmitter secretion (GO:0046929)
